Organism: Homo sapiens
Source: Enrichr library Elsevier Pathway Collection
Set type: genes taking part in a curated pathway
Resource: http://www.transgene.ru/disease-pathways/

Genes (17):
NUTF2, TNPO1, XPO1, NUP153, XPOT, KPNA1, CSE1L, KPNA2, NXF1, RANBP1, NUP50, RANGAP1, KPNB1, NXT1, RAN, XPO5, RCC1

Gene set: Protein Nuclear Import and Export
